striated muscle thin filament
Bos taurus, Gene Ontology annotations

Filaments formed of actin and associated proteins; attached to Z discs at either end of sarcomeres in myofibrils.

Identifier: GO:0005865
Parent terms: is a myofilament; part of actin cytoskeleton; part of sarcomere
Child terms with annotated genes: troponin complex (7)
Aspect: cellular component
Evidence codes: IBA biological aspect of ancestor; IEA electronic annotation; ISS sequence or structural similarity

Genes annotated directly (6):
- TMOD3 (tropomodulin 3): is active in, IBA
- TMOD1 (tropomodulin 1): is active in, IBA | located in, IEA
- ACTA1 (actin alpha 1, skeletal muscle): is active in, IBA | located in, ISS; IEA
- ACTA2 (actin alpha 2, smooth muscle): located in, ISS
- TMOD2 (tropomodulin 2): is active in, IBA
- TMOD4 (tropomodulin 4): is active in, IBA | located in, IEA

Further genes annotated to more specific terms (7):
- TNNC1 (troponin C1, slow skeletal and cardiac type)
- TNNI1 (troponin I1, slow skeletal type)
- TNNI2 (troponin I2, fast skeletal type)
- TNNI3 (troponin I3, cardiac type)
- TNNT1 (troponin T1, slow skeletal type)
- TNNT2 (troponin T2, cardiac type)
- TNNT3 (troponin T3, fast skeletal type)
